Organism: Xenopus tropicalis
Source: Alliance of Genome Resources disease annotations
Evidence codes: IEA electronic annotation

Associated genes (1):
- cwf19l1 (CWF19 like cell cycle control factor 1): implicated via orthology, IEA based on CWF19L1 (Hsa)

Disease: autosomal recessive spinocerebellar ataxia 17
An autosomal recessive cerebellar ataxia that has material basis in homozygous mutation in the CWF19L1 gene on chromosome 10q24.
Identifier: DOID:0080064
Synonyms: CWF19L1-RELATED CONDITION; SCAR17
Parent terms: is a autosomal recessive cerebellar ataxia
